Organism: Homo sapiens
Source: Harmonizome dataset GO Biological Process Annotations 2015
Set type: biological process

Genes (235):
CSPG5, CHST3, ANXA5, NTHL1, STOML2, SERPINB10, MTOR, PPP3CC, BLOC1S1, CA7, IER3, KRT73, MIEF2, FAM131B, BOC, HPR, SFN, ZCCHC17, SLCO1A2, HAPLN1, SUPT3H, P2RX5, UQCC2, OBSCN, SLC35F6,
E2F1, LSM4, MPV17L, INF2, ZNF189, BAK1, RIMS3, MBD5, ATG7, COA8, LRPPRC, MIEF1, CAPS, HGF, C5, C1QBP, TMEM39A, PRKG1, MTG1, PEX3, PI4K2A, ATP1B1, TP53, SQSTM1, RBIS,
SLC1A3, PMAIP1, FABP1, OPA1, PPY, SFRP4, YWHAG, FANCC, TXLNA, MGARP, MAP3K12, CD93, MLLT11, PRKD2, STAT2, BIK, PID1, PLOD2, HAX1, MTG2, MOAP1, PDCD5, VAT1, KIAA1549L, GOLPH3,
YWHAZ, UQCC1, KRCC1, LONP1, STOM, CD163L1, EVA1B, PYCARD, FAM162A, GZMB, MALSU1, TMEM203, TMEM39B, SLC22A3, PGK2, LMCD1, SLC6A1, NOL3, NEFM, TBC1D5, TNFSF10, FIS1, SNRPF, MEX3C, MMP9,
DNM1L, FXN, CLVS1, MYOM1, KRT15, MAPK8, LMNA, MAP1LC3B, AKT1, FAM13B, GDF5, PIK3CA, GMIP, FGFBP1, PFKP, PRKN, YWHAH, STK32A, BMF, IPPK, SREBF1, NMT1, ZNF205, ASB2, HSF2BP,
LARP1B, GSK3B, SLC1A4, ADRB2, YWHAE, PINK1, LIG3, AMBRA1, CASP8, PARK7, IST1, NSUN4, MUL1, MARCHF5, SNRPB, SLC25A5, PLAUR, HCAR1, ZNF593, SNTG1, ATG13, GPX1, MRPS2, BCL2, MFF,
MSTN, BAD, MYLK, YIPF1, KCNK3, EIF2S1, PHYHIP, TFDP1, BECN1, FLCN, AKR1E2, MRPS10, MDH1, FANCF, BID, GABRA5, ACTRT1, LENG9, TMEM102, FCGR3B, COA3, CALCB, GPER1, HIGD1A, OMA1,
NR2C2, SLC35C1, AVP, DPF3, PPP3R1, NUP93, DYNLL1, IGF1, CRNKL1, PDK1, SMURF1, PNPO, COX8A, SNRPD1, ADAMTS7, TIGAR, PARL, REP15, PPARGC1A, LRRK2, TEX38, HRK, VDAC1, ACAA2, PPIF,
RFWD3, ARRB2, TREM1, ACIN1, CHAF1B, BNIP3, DKKL1, TRIAP1, DYNLL2, BCL2L11, PLA2G6, DNAAF2, MPV17L2, DZANK1, SLC35B3, SLC37A4, PRELID1, ITPKC, ALPK1, NDUFB9, PEX13, DHODH, YWHAQ, YWHAB, CIDEB,
GSK3A, HTRA2, BCL2L1, MAP2K1, MYH11, KRT6A, ATP5IF1, MAP1A, PSMD10, BAX

Gene list: regulation of mitochondrion organization
Any process that modulates the frequency, rate or extent of a process involved in the formation, arrangement of constituent parts, or disassembly of a mitochondrion. (Gene Ontology, GO_0010821)
Link: http://amigo.geneontology.org/amigo/term/GO:0010821
